Organism: Homo sapiens
Source: Harmonizome dataset CTD Gene-Chemical Interactions
Set type: chemical
Association: gene-chemical associations by manual literature curation
Measurement: association by literature curation

Genes (107):
- ABCB1 (ATP binding cassette subfamily B member 1)
- ACE (angiotensin I converting enzyme)
- ACTA2 (actin alpha 2, smooth muscle)
- ACTN4 (actinin alpha 4)
- ADIPOQ (adiponectin, C1Q and collagen domain containing)
- ADRA1A (adrenoceptor alpha 1A)
- ADRA1B (adrenoceptor alpha 1B)
- ADRA1D (adrenoceptor alpha 1D)
- ADRB1 (adrenoceptor beta 1)
- ADRB2 (adrenoceptor beta 2)
- ADRB3 (adrenoceptor beta 3)
- AGT (angiotensinogen)
- APP (amyloid beta precursor protein)
- ARRB1 (arrestin beta 1)
- ARRB2 (arrestin beta 2)
- ATP2A2 (ATPase sarcoplasmic/endoplasmic reticulum Ca2+ transporting 2)
- AVP (arginine vasopressin)
- BAX (BCL2 associated X, apoptosis regulator)
- BCL2 (BCL2 apoptosis regulator)
- BCL2L1 (BCL2 like 1)
- BECN1 (beclin 1)
- CALCA (calcitonin related polypeptide alpha)
- CALCB (calcitonin related polypeptide beta)
- CASP3 (caspase 3)
- CAT (catalase)
- CFL1 (cofilin 1)
- COL1A1 (collagen type I alpha 1 chain)
- COL3A1 (collagen type III alpha 1 chain)
- CRP (C-reactive protein)
- CYCS (cytochrome c, somatic)
- CYP2D6 (cytochrome P450 family 2 subfamily D member 6 (gene/pseudogene))
- EDN1 (endothelin 1)
- EGFR (epidermal growth factor receptor)
- F3 (coagulation factor III, tissue factor)
- FAS (Fas cell surface death receptor)
- FASLG (Fas ligand)
- FKBP1B (FKBP prolyl isomerase 1B)
- FN1 (fibronectin 1)
- GAP43 (growth associated protein 43)
- GATA4 (GATA binding protein 4)
- GJA1 (gap junction protein alpha 1)
- GJA4 (gap junction protein alpha 4)
- GNAS (GNAS complex locus)
- GPNMB (glycoprotein nmb)
- GRK2 (G protein-coupled receptor kinase 2)
- HBEGF (heparin binding EGF like growth factor)
- HPCA (hippocalcin)
- HSPH1 (heat shock protein family H (Hsp110) member 1)
- IFNG (interferon gamma)
- IL10 (interleukin 10)
- IL12A (interleukin 12A)
- IL12B (interleukin 12B)
- IL1B (interleukin 1 beta)
- IL1RN (interleukin 1 receptor antagonist)
- IL6 (interleukin 6)
- INS (insulin)
- JPH2 (junctophilin 2)
- KCNA5 (potassium voltage-gated channel subfamily A member 5)
- KCNH2 (potassium voltage-gated channel subfamily H member 2)
- KCNJ11 (potassium inwardly rectifying channel subfamily J member 11)
- KCNJ4 (potassium inwardly rectifying channel subfamily J member 4)
- KCNK3 (potassium two pore domain channel subfamily K member 3)
- MAPK1 (mitogen-activated protein kinase 1)
- MAPK14 (mitogen-activated protein kinase 14)
- MAPK3 (mitogen-activated protein kinase 3)
- MFGE8 (milk fat globule EGF and factor V/VIII domain containing)
- MMP2 (matrix metallopeptidase 2)
- MMP9 (matrix metallopeptidase 9)
- MPO (myeloperoxidase)
- MSN (moesin)
- MSTN (myostatin)
- MYC (MYC proto-oncogene, bHLH transcription factor)
- MYL12A (myosin light chain 12A)
- NFATC4 (nuclear factor of activated T cells 4)
- NOS2 (nitric oxide synthase 2)
- NOS3 (nitric oxide synthase 3)
- NPPA (natriuretic peptide A)
- NPPB (natriuretic peptide B)
- OLR1 (oxidized low density lipoprotein receptor 1)
- PDGFB (platelet derived growth factor subunit B)
- PGD (phosphogluconate dehydrogenase)
- PRKCA (protein kinase C alpha)
- PRKCD (protein kinase C delta)
- PRKCE (protein kinase C epsilon)
- RAC1 (Rac family small GTPase 1)
- RELA (RELA proto-oncogene, NF-kB subunit)
- REN (renin)
- RYR2 (ryanodine receptor 2)
- S100A10 (S100 calcium binding protein A10)
- S100A11 (S100 calcium binding protein A11)
- S100A6 (S100 calcium binding protein A6)
- SERPINH1 (serpin family H member 1)
- SLC22A1 (solute carrier family 22 member 1)
- SLC22A2 (solute carrier family 22 member 2)
- SLC22A3 (solute carrier family 22 member 3)
- SLC22A4 (solute carrier family 22 member 4)
- TERF2 (telomeric repeat binding factor 2)
- TFPI (tissue factor pathway inhibitor)
- TGFB1 (transforming growth factor beta 1)
- TH (tyrosine hydroxylase)
- TIMP1 (TIMP metallopeptidase inhibitor 1)
- TNF (tumor necrosis factor)
- TP53 (tumor protein p53)
- UGT1A1 (UDP glucuronosyltransferase family 1 member A1)
- UGT2B4 (UDP glucuronosyltransferase family 2 member B4)
- UGT2B7 (UDP glucuronosyltransferase family 2 member B7)
- VIM (vimentin)

Gene set: carvedilol
A member of the class of carbazoles that is an adrenergic antagonist with non-selective beta- and alpha-1 receptor blocking properties which helps in the management of congestive heart failure. (Chemical Entities of Biological Interest Ontology, CHEBI_3441)
Link: http://ctdbase.org/detail.go?type=chem&acc=C043211
